# glycerophospholipid metabolic process

Organism: Mus musculus
Source: miEAA, miRPathDB GO Biological process mature

microRNAs (2):
- mmu-miR-3113-5p
- mmu-miR-687
